Organism: Homo sapiens
Source: DGIdb

Targets (5):
- BMX (BMX non-receptor tyrosine kinase): DTC
- ERBB2 (erb-b2 receptor tyrosine kinase 2): inhibitor; CIViC, GuideToPharmacology, MyCancerGenome, TALC
- MTOR (mechanistic target of rapamycin kinase): DTC
- YES1 (YES proto-oncogene 1, Src family tyrosine kinase): DTC
- EGFR (epidermal growth factor receptor): inhibitor; CIViC, DTC, GuideToPharmacology, MyCancerGenome, TALC

Compound: CANERTINIB
